Gene set: Robinow Syndrome
Species: Homo sapiens
Database: Enrichr library DisGeNET
Set type: genes associated with a disease
Resource: https://www.disgenet.org

Genes (14):
- ATR (ATR checkpoint kinase)
- CEP63 (centrosomal protein 63)
- CPAP (centrosome assembly and centriole elongation protein)
- DNAAF4 (dynein axonemal assembly factor 4)
- DVL1 (dishevelled segment polarity protein 1)
- DVL3 (dishevelled segment polarity protein 3)
- FZD2 (frizzled class receptor 2)
- GH1 (growth hormone 1)
- IGF1 (insulin like growth factor 1)
- PRICKLE1 (prickle planar cell polarity protein 1)
- PTCH1 (patched 1)
- ROR2 (ROR family WNT receptor 2)
- SYK (spleen associated tyrosine kinase)
- WNT5A (Wnt family member 5A)
